Twist2 (twist basic helix-loop-helix transcription factor 2) (part 3 of 3)
Mus musculus, TFLink, small- and large-scale evidence

Targets, continued:
Pygo2, Pym1, Pyroxd1, Pyroxd2, Pyurf, Qars1, Qdpr, Qki, Qrfp, Qrich1, Qrsl1, Qser1, Qtgal, Qtman, Qtrt2, R3hcc1, R3hcc1l, R3hdm1, R3hdm2, R3hdm4, R3hdml, Rab10, Rab11a, Rab11fip1, Rab11fip2,
Rab12, Rab13, Rab18, Rab1b, Rab22a, Rab23, Rab27a, Rab29, Rab2a, Rab2b, Rab31, Rab32, Rab34, Rab35, Rab37, Rab3a, Rab3c, Rab3d, Rab3gap2, Rab3il1, Rab3ip, Rab42, Rab43, Rab44, Rab4a,
Rab5a, Rab5b, Rab5c, Rab5if, Rab6a, Rab7, Rab7b, Rab8a, Rab9, Rabac1, Rabep1, Rabep2, Rabepk, Rabgap1, Rabgap1l, Rabggtb, Rabif, Rabl2, Rabl3, Rabl6, Rac1, Rac3, Rack1, Rad1, Rad17,
Rad18, Rad23a, Rad23b, Rad50, Rad51ap1, Rad51b, Rad51c, Rad51d, Rad52, Rad54l, Rad54l2, Rad9a, Rad9b, Radil, Rae1, Raet1e, Raf1, Rai14, Ralgapa1, Ralgapa2, Ralgapb, Ralgds, Ralgps1, Ramp1, Ran,
Ranbp1, Ranbp17, Ranbp2, Ranbp3, Ranbp3l, Ranbp6, Rangrf, Rap1a, Rap1b, Rap2a, Rap2c, Rapgef1, Rapgef2, Rapgef3, Rapgef4, Rapgef6, Raph1, Rapsn, Rara, Rarg, Rars1, Rars2, Rasa1, Rasa2, Rasa4,
Rasal2, Rasd1, Rasgef1a, Rasgrp3, Rasl10b, Rasl11a, Rasl11b, Rasl12, Rassf1, Rassf10, Rassf2, Rassf5, Rassf7, Rassf8, Raver1, Rbak, Rbbp5, Rbbp7, Rbbp9, Rbck1, Rbfa, Rbfox1, Rbfox2, Rbfox3, Rbis,
Rbks, Rbl2, Rbm12, Rbm12b2, Rbm14, Rbm15, Rbm15b, Rbm17, Rbm20, Rbm22, Rbm25, Rbm26, Rbm27, Rbm34, Rbm38, Rbm39, Rbm4, Rbm41, Rbm42, Rbm43, Rbm45, Rbm47, Rbm48, Rbm4b, Rbm5,
Rbm6, Rbm8a, Rbms1, Rbms2, Rbms3, Rbmxl1, Rbp7, Rbpj, Rbpjl, Rbpms, Rbpms2, Rbsn, Rc3h2, Rcan1, Rcan2, Rcan3, Rcc1, Rcc1l, Rcc2, Rccd1, Rce1, Rchy1, Rcl1, Rcn1, Rcn2,
Rcn3, Rcor2, Rcor3, Rd3l, Rdh10, Rdh11, Rdh12, Rdh13, Rdh14, Rdh5, Rdm1, Recql, Recql4, Recql5, Reep2, Reep4, Reep5, Reep6, Rela, Relch, Rell1, Rell2, Relt, Repin1, Reps1,
Reps2, Rer1, Rere, Resf1, Retn, Retreg1, Retreg2, Retreg3, Retsat, Rev1, Rex1bd, Rexo1, Rexo2, Rexo4, Rexo5, Rfc2, Rfc3, Rfc4, Rfc5, Rffl, Rfk, Rflna, Rflnb, Rfpl4b, Rft1,
Rfwd3, Rfx1, Rfx3, Rfx4, Rfx5, Rfx7, Rfx8, Rfxank, Rfxap, Rgcc, Rgl1, Rgl3, Rgma, Rgmb, Rgp1, Rgr, Rgs10, Rgs12, Rgs16, Rgs17, Rgs19, Rgs2, Rgs20, Rgs3, Rgs7,
Rgs9, Rhbdd2, Rhbdd3, Rhbdf1, Rhbdf2, Rhbdl2, Rhcg, Rhebl1, Rhno1, Rhoa, Rhobtb1, Rhobtb2, Rhobtb3, Rhoc, Rhod, Rhof, Rhog, Rhoh, Rhoj, Rhoq, Rhot1, Rhot2, Rhou, Rhpn1, Rhpn2,
Ric1, Ric8a, Rictor, Rida, Rif1, Rigi, Riiad1, Rin1, Rin2, Rin3, Ring1, Rint1, Riok2, Riok3, Riox1, Riox2, Ripk1, Ripk2, Ripor1, Ripor2, Ripor3, Ripply1, Rit1, Rita1, Rlf,
Rlim, Rmc1, Rmdn1, Rmdn3, Rmnd1, Rmnd5a, Rmnd5b, Rmp64, Rnase10, Rnase4, Rnaseh1, Rnaseh2a, Rnaseh2c, Rnasek, Rnasel, Rnd1, Rnd2, Rnd3, Rnf11, Rnf111, Rnf114, Rnf115, Rnf121, Rnf122, Rnf123,
Rnf13, Rnf139, Rnf141, Rnf145, Rnf149, Rnf150, Rnf166, Rnf167, Rnf169, Rnf170, Rnf187, Rnf19b, Rnf20, Rnf207, Rnf214, Rnf215, Rnf216, Rnf225, Rnf227, Rnf24, Rnf25, Rnf26, Rnf31, Rnf32, Rnf34,
Rnf38, Rnf4, Rnf41, Rnf43, Rnf44, Rnf5, Rnf6, Rnf8, Rnft1, Rnft2, Rngtt, Rnh1, Rnmt, Rnpepl1, Rnps1, Ro60, Robo2, Robo3, Rock1, Rock2, Rogdi, Romo1, Ropn1l, Ror1, Rorb,
Rorc, Rp2, Rp9, Rpa1, Rpa3, Rpain, Rpap2, Rpe, Rpf1, Rpf2, Rpgr, Rpgrip1, Rpia, Rpl10, Rpl10a, Rpl11, Rpl12, Rpl13, Rpl13a, Rpl14, Rpl15, Rpl18, Rpl18a, Rpl19, Rpl21,
Rpl22, Rpl22l1, Rpl23a, Rpl24, Rpl28, Rpl29, Rpl3, Rpl30, Rpl31, Rpl32, Rpl34, Rpl35, Rpl35a, Rpl36, Rpl36a, Rpl37, Rpl37a, Rpl38, Rpl39, Rpl4, Rpl5, Rpl6, Rpl7, Rpl7a, Rpl7l1,
Rpl8, Rpl9, Rplp2, Rpn1, Rpp14, Rpp21, Rpp25l, Rpp30, Rpp38, Rprd1a, Rprd1b, Rprd2, Rprm, Rprml, Rps10, Rps11, Rps12, Rps13, Rps14, Rps15, Rps16, Rps17, Rps18, Rps19, Rps19bp1,
Rps2, Rps20, Rps21, Rps23rg1, Rps24, Rps26, Rps27, Rps27a, Rps3, Rps3a1, Rps4x, Rps6ka3, Rps6ka4, Rps6ka5, Rps6ka6, Rps6kb2, Rps6kc1, Rps8, Rpsa, Rptor, Rpusd1, Rpusd2, Rpusd4, Rrad, Rragb,
Rragd, Rras, Rras2, Rrbp1, Rreb1, Rrm1, Rrm2, Rrm2b, Rrp1, Rrp12, Rrp1b, Rrp36, Rrp7a, Rrp8, Rrp9, Rrs1, Rsad1, Rsad2, Rsbn1, Rsbn1l, Rsf1, Rsl24d1, Rsph10b, Rsph14, Rsph3b,
Rsph4a, Rspo2, Rspry1, Rsrc1, Rsrc2, Rsrp1, Rsu1, Rtca, Rtel1, Rtkn, Rtkn2, Rtl8b, Rtn3, Rtn4, Rtn4ip1, Rtn4rl1, Rttn, Rubcn, Rubcnl, Rufy2, Rufy3, Rufy4, Rundc1, Runx1t1, Runx2,
Runx3, Rusc1, Rusc2, Rusf1, Ruvbl1, Ruvbl2, Rwdd1, Rwdd2a, Rwdd3, Rwdd4a, Rxfp1, Rxra, Rxrb, Rxrg, Rxylt1, Ryk, Ryr3, S100a1, S100a10, S100a11, S100a16, S100a2, S100a3, S100a4, S100a8,
S1pr2, Sack1a, Sack1b, Sack1d, Sack1h, Sacm1l, Sacs, Sae1, Safb, Safb2, Samd12, Samd13, Samd15, Samd4, Samd8, Samm50, Samtor, Sanbr, Sap30, Sap30bp, Sapcd2, Sar1a, Sar1b, Saraf, Sardh,
Sarm1, Sars1, Sart3, Sash1, Sass6, Sat1, Sat2, Satb1, Sav1, Saxo2, Saxo6, Sbds, Sbk2, Sbno1, Sbno2, Sc5d, Scaf1, Scaf11, Scaf4, Scaf8, Scai, Scamp3, Scamp4, Scamp5, Scand1,
Scap, Scarb2, Scart2, Scd1, Scel, Scfd1, Scfd2, Scg2, Scg5, Scgb1c1, Schip1, Sclt1, Scly, Scmh1, Scml4, Scn1b, Scn2a, Scn3b, Scn5a, Scn7a, Scnn1g, Sco1, Scp2, Scpep1, Scrn1,
Scrn2, Scrn3, Scrt1, Scube2, Scube3, Scyl1, Scyl3, Sdad1, Sdc2, Sdc4, Sdcbp, Sdccag8, Sde2, Sdf2l1, Sdf4, Sdhaf3, Sdhb, Sdhc, Sdk2, Sec11c, Sec13, Sec14l1, Sec16a, Sec16b, Sec22a,
Sec22b, Sec22c, Sec23a, Sec23b, Sec23ip, Sec24a, Sec24b, Sec24d, Sec31a, Sec61a1, Sec61a2, Sec61b, Sec61g, Sec62, Sec63, Secisbp2l, Sectm1b, Sel1l, Selenbp1, Selenof, Selenoh, Selenoi, Selenok, Selenom, Selenoo,
Selenop, Selenos, Selp, Sem1, Sema3a, Sema3b, Sema3c, Sema3d, Sema3e, Sema3f, Sema3g, Sema4a, Sema4b, Sema4f, Sema6a, Sema6d, Senp1, Senp2, Senp3, Senp5, Senp6, Senp7, Senp8, Sepsecs, Septin1,
Septin11, Septin2, Septin7, Septin8, Septin9, Serf2, Sergef, Serhl, Serinc1, Serinc2, Serinc3, Serinc4, Serinc5, Serp1, Serpinb1a, Serpinb5, Serpinb6a, Serpinb6b, Serpinb8, Serpinb9, Serpinf1, Serpinh1, Serpini1, Sertad1, Sertad2,
Sertad3, Sertad4, Sesn1, Sesn2, Sesn3, Sestd1, Set, Setbp1, Setd1a, Setd1b, Setd2, Setd5, Setd6, Setd7, Setmar, Setx, Sez6, Sez6l2, Sf1, Sf3a3, Sf3b1, Sf3b2, Sf3b3, Sf3b4, Sf3b6,
Sfi1, Sfpq, Sfr1, Sfrp1, Sft2d1, Sft2d2, Sfxn2, Sfxn3, Sfxn4, Sgca, Sgcd, Sgcg, Sgcz, Sgf29, Sgip1, Sgk1, Sgk2, Sgms1, Sgo2, Sgpl1, Sgsh, Sgsm2, Sgsm3, Sgta, Sgtb,
Sh2b1, Sh2b2, Sh2b3, Sh2d3c, Sh3bgrl, Sh3bgrl2, Sh3bgrl3, Sh3bp1, Sh3bp2, Sh3bp4, Sh3bp5, Sh3d19, Sh3gl1, Sh3glb1, Sh3glb2, Sh3kbp1, Sh3rf2, Sh3rf3, Sh3tc2, Sh3yl1, Shank3, Sharpin, Shb, Shc1, Shc4,
Shcbp1, Shf, Shisa4, Shisa5, Shkbp1, Shld1, Shld2, Shmt1, Shox2, Shpk, Shprh, Shroom1, Shroom2, Shroom3, Siah1a, Siah1b, Siah2, Sidt2, Siglecg, Sik2, Sik3, Sike1, Sil1, Simc1, Sin3a,
Sin3b, Sinhcaf, Sipa1, Sipa1l1, Sipa1l3, Sir2l1, Siral2, Sirt1, Sirt2, Sirt7, Siva1, Six1, Six4, Six5, Ska1, Ski, Skic2, Skic3, Skic8, Skp2, Slain2, Slamf8, Slbp, Slc10a3, Slc10a6,
Slc10a7, Slc11a1, Slc11a2, Slc12a2, Slc12a4, Slc12a5, Slc12a6, Slc12a7, Slc12a8, Slc12a9, Slc13a5, Slc15a4, Slc16a10, Slc16a11, Slc16a14, Slc16a6, Slc16a7, Slc16a9, Slc17a6, Slc17a9, Slc18a1, Slc18b1, Slc19a1, Slc19a2, Slc1a2,
Slc1a3, Slc1a4, Slc20a1, Slc22a15, Slc22a23, Slc22a4, Slc23a2, Slc23a4, Slc24a3, Slc25a1, Slc25a10, Slc25a11, Slc25a12, Slc25a16, Slc25a17, Slc25a19, Slc25a20, Slc25a21, Slc25a22, Slc25a25, Slc25a26, Slc25a27, Slc25a28, Slc25a29, Slc25a3,
Slc25a30, Slc25a32, Slc25a33, Slc25a34, Slc25a35, Slc25a36, Slc25a38, Slc25a39, Slc25a4, Slc25a40, Slc25a41, Slc25a43, Slc25a45, Slc25a47, Slc25a5, Slc25a51, Slc26a2, Slc26a5, Slc26a7, Slc27a4, Slc29a1, Slc29a2, Slc29a3, Slc2a1, Slc2a10,
Slc2a13, Slc2a4, Slc2a5, Slc2a6, Slc2a8, Slc2a9, Slc30a3, Slc30a5, Slc30a6, Slc30a9, Slc31a2, Slc32a1, Slc33a2, Slc35a4, Slc35a5, Slc35b1, Slc35b2, Slc35b4, Slc35d2, Slc35e1, Slc35e2, Slc35e3, Slc35f5, Slc35f6, Slc35g1,
Slc35h1, Slc36a1, Slc37a2, Slc37a3, Slc38a10, Slc38a12, Slc38a2, Slc38a7, Slc38a9, Slc39a11, Slc39a13, Slc39a14, Slc39a3, Slc39a6, Slc39a7, Slc39a8, Slc39a9, Slc3a2, Slc41a3, Slc43a2, Slc43a3, Slc44a2, Slc45a4, Slc46a1, Slc48a1,
Slc49a3, Slc49a4, Slc4a1, Slc4a11, Slc4a1ap, Slc4a2, Slc4a3, Slc4a4, Slc50a1, Slc51b, Slc52a3, Slc5a11, Slc5a6, Slc60a2a, Slc60a2b, Slc60a2c, Slc61a1, Slc66a3, Slc67a2, Slc68a1, Slc68a2, Slc6a15, Slc6a4, Slc6a6, Slc6a8,
Slc6a9, Slc72a1, Slc75a1, Slc7a10, Slc7a11, Slc7a15, Slc7a2, Slc7a4, Slc7a6, Slc7a7, Slc9a1, Slc9a6, Slc9a9, Slco2b1, Slco5a1, Slf2, Slfn8, Slfn9, Slirp, Slit2, Slitrk1, Slitrk5, Slmap, Slu7, Slx1b,
Slx4ip, Slx9, Smad1, Smad2, Smad3, Smad5, Smad6, Smad7, Smagp, Smap1, Smap2, Smarca4, Smarcb1, Smarcc1, Smarcc2, Smarcd1, Smarcd2, Smarcd3, Smarce1, Smc2, Smc3, Smc4, Smc6, Smco3, Smdt1,
Smg5, Smg6, Smg7, Smg8, Smg9, Smim10l1, Smim11, Smim12, Smim13, Smim14, Smim17, Smim19, Smim20, Smim26, Smim3, Smim30, Smim33, Smim41, Smim5, Smim8, Smn1, Smndc1, Smo, Smox, Smpd1,
Smpd3, Smpdl3b, Sms, Smtn, Smu1, Smurf1, Smurf2, Smyd1, Smyd2, Smyd3, Smyd4, Smyd5, Snai1, Snap23, Snap29, Snap47, Snap91, Snapc1, Snapc2, Snapc3, Snapc4, Snapin, Snd1, Sned1, Snf8,
Snhg16, Snip1, Snn, Snph, Snrk, Snrnp200, Snrnp25, Snrnp27, Snrnp35, Snrnp48, Snrnp70, Snrpa, Snrpa1, Snrpb, Snrpc, Snrpd1, Snrpd2, Snrpd3, Snrpe, Snrpg, Sntb1, Sntg1, Snupn, Snx1, Snx10,
Snx11, Snx12, Snx13, Snx14, Snx15, Snx16, Snx18, Snx19, Snx21, Snx22, Snx27, Snx29, Snx3, Snx31, Snx32, Snx33, Snx5, Snx7, Sobp, Socs1, Socs2, Socs3, Socs6, Socs7, Sod2,
Son, Sorbs2, Sorcs2, Sord, Sort1, Sos1, Sos2, Sox12, Sox13, Sox15, Sox4, Sox6, Sox8, Sp1, Sp140l2, Sp2, Sp3, Spaar, Spaca6, Spaca7, Spaca9, Spag1, Spag4, Spag5, Spag9,
Sparc, Sparcl1, Spart, Spast, Spata13, Spata17, Spata2, Spata20, Spata24, Spata32, Spata33, Spata4, Spata6, Spata6l, Spata7, Spc24, Spcs2, Spcs3, Spdye4b, Specc1, Specc1l, Speer4c2, Spef1, Spef2, Speg,
Spg11, Spg21, Spg7, Sphk1, Sphk2, Spidr, Spin2c, Spindoc, Spink10, Spink13, Spire1, Spire2, Spmap2, Spmip10, Spns1, Spns2, Spock3, Spop, Spopl, Spp1, Spp2, Spr, Spred2, Spring1, Sprr1a,
Sprr2k, Sprtn, Spry1, Spry2, Spryd3, Spryd4, Spsb1, Spsb2, Spta1, Sptan1, Sptbn1, Sptbn4, Sptssa, Sptssb, Sqstm1, Sra1, Srbd1, Src, Srebf1, Srebf2, Srf, Srfbp1, Srgap1, Srgap3, Srgn,
Sri, Srl, Srm, Srp19, Srp68, Srp9, Srpk1, Srpk3, Srprb, Srr, Srrd, Srrm1, Srrm2, Srrm3, Srrt, Srsf1, Srsf10, Srsf11, Srsf2, Srsf3, Srsf4, Srsf5, Srsf6, Srsf7, Srxn1,
Ss18l1, Ssb, Ssbp1, Ssbp2, Ssc4d, Ssc5d, Ssh1, Ssh2, Ssmem1, Ssna1, Sspo, Ssr1, Ssr2, Ssr3, Ssr4, Ssrp1, Ssx2ip, St13, St3gal2, St3gal4, St3gal5, St3gal6, St6gal1, St6galnac2, St6galnac4,
St6galnac6, St7, St8sia4, Stab1, Stab2, Stac2, Stac3, Stag2, Stag3, Stam, Stam2, Stambp, Stambpl1, Stard13, Stard3nl, Stard5, Stard6, Stard7, Stard9, Stat3, Stat5a, Stat5b, Stat6, Stau1, Stbd1,
Stc2, Steap2, Steap3, Steap4, Stimate, Sting1, Stip1, Stk10, Stk11ip, Stk17b, Stk25, Stk32b, Stk32c, Stk35, Stk36, Stk38, Stk38l, Stk4, Stk40, Stkld1, Stmn1, Stmnd1, Stn1, Stom, Stoml1,
Stoml2, Ston1, Ston2, Stox1, Stox2, Stpg4, Stra6, Strada, Stradb, Strap, Strip1, Strn3, Strn4, Stum, Stx11, Stx16, Stx17, Stx18, Stx1a, Stx2, Stx3, Stx4a, Stx5a, Stx6, Stx7,
Stx8, Stxbp1, Stxbp2, Stxbp3, Stxbp5, Stxbp5l, Stxbp6, Styk1, Styx, Styxl2, Sub1, Sucla2, Suclg1, Suco, Sufu, Sugp2, Sugt1, Sulf1, Sulf2, Sult2b1, Sult6b1, Sumf1, Sumf2, Sumo2, Sumo3,
Sun1, Suox, Supt20, Supt3, Supt4a, Supt5, Supt6, Supt7l, Supv3l1, Surf4, Susd6, Suv39h1, Suv39h2, Svbp, Svep1, Svil, Svop, Swi5, Swsap1, Swt1, Syap1, Syf2, Sympk, Syn1, Syn3,
Sync, Syndig1l, Syne1, Syne2, Syne3, Syngap1, Syngr1, Syngr2, Syngr3, Syngr4, Synj1, Synj2, Synj2bp, Synm, Synpo, Synpo2, Sypl1, Sys1, Syt1, Syt11, Syt13, Syt14, Syt17, Syt7, Syt8,
Syvn1, Szrd1, Tab1, Tab2, Tab3, Tac1, Tacc1, Tacc2, Tacc3, Tada2a, Tada2b, Tada3, Taf10, Taf11, Taf12, Taf13, Taf1a, Taf1c, Taf3, Taf4, Taf5, Taf5l, Taf6, Taf6l, Taf7,
Taf8, Taf9, Tafa2, Tafa3, Tagln2, Tal1, Taldo1, Tamm41, Tanc1, Tanc2, Tango2, Tank, Taok1, Tap2, Tapbp, Tarbp2, Tardbp, Tars2, Tas1r1, Tasor2, Tasp1, Tatdn2, Tatdn3, Tax1bp1, Tax1bp3,
Taz, Tbata, Tbc1d1, Tbc1d10a, Tbc1d10b, Tbc1d12, Tbc1d13, Tbc1d14, Tbc1d15, Tbc1d16, Tbc1d17, Tbc1d19, Tbc1d20, Tbc1d22a, Tbc1d22b, Tbc1d23, Tbc1d25, Tbc1d31, Tbc1d32, Tbc1d4, Tbc1d5, Tbc1d7, Tbc1d8, Tbc1d9, Tbc1d9b,
Tbca, Tbce, Tbcel, Tbck, Tbk1, Tbkbp1, Tbl1xr1, Tbl2, Tbl3, Tbp, Tbpl1, Tbr1, Tbrg4, Tbx15, Tbx18, Tbx20, Tbx4, Tcaf1, Tcaf2, Tcam1, Tcea1, Tceal1, Tceal8, Tceal9, Tceanc,
Tceanc2, Tcerg1, Tcf12, Tcf19, Tcf25, Tcf3, Tcf4, Tcf7l2, Tchp, Tcirg1, Tcn2, Tcof1, Tcp11x2, Tcstv6a, Tcta, Tcte2, Tctn1, Tctn3, Tdg, Tdh, Tdp1, Tdp2, Tdrd3, Tdrd5, Tdrd7,
Tdrd9, Tdrkh, Tdrp, Tead2, Tec, Tecpr1, Tecpr2, Tecr, Tectb, Tedc1, Tedc2, Teddm2, Tef, Tefm, Telo2, Ten1, Tenm2, Tenm3, Tenm4, Tent2, Tent4a, Tent4b, Tent5a, Tent5b, Tent5c,
Tent5d, Tep1, Tepsin, Terf2, Tesk2, Tesmin, Tespa1, Tet1, Tet2, Tet3, Tex10, Tex14, Tex2, Tex22, Tex261, Tex264, Tex30, Tex46, Tex52, Tex9, Tfap4, Tfb1m, Tfb2m, Tfe3, Tfeb,
Tfg, Tfip11, Tfpi, Tfpt, Tfrc, Tg, Tgds, Tgfb1i1, Tgfbi, Tgfbr1, Tgfbr3, Tgfbrap1, Tgif1, Tgif2, Tgm2, Tgm4, Tgm5, Tgs1, Tgtp1, Tgtp2, Tha1, Thap1, Thap12, Thap4, Thap7,
Thbs3, Them4, Them5, Themis, Themis3, Thnsl1, Thoc1, Thoc3, Thoc6, Thoc7, Thop1, Thra, Thrap3, Thrb, Thsd4, Thtpa, Thumpd1, Thumpd2, Thumpd3, Thyn1, Tia1, Tial1, Tiam1, Ticam1, Tifa,
Tigar, Tigd2, Tigd3, Tigd5, Timcc, Timeless, Timm10, Timm10b, Timm13, Timm17b, Timm21, Timm22, Timm23, Timm29, Timm44, Timm8a1, Timm9, Timp1, Timp2, Tinf2, Tipin, Tiprl, Tjap1, Tk1, Tkt,
Tlcd1, Tlcd2, Tlcd3a, Tle1, Tle2, Tle3, Tle4, Tle5, Tle6, Tlk1, Tlk2, Tll1, Tlr12, Tlr4, Tlr9, Tm2d3, Tm4sf1, Tm4sf5, Tm6sf1, Tm6sf2, Tm7sf3, Tm9sf2, Tm9sf3, Tm9sf4, Tma16,
Tma7, Tmbim1, Tmbim4, Tmbim6, Tmc1, Tmc3, Tmc6, Tmc8, Tmcc1, Tmcc2, Tmcc3, Tmco1, Tmco4, Tmco6, Tmed1, Tmed10, Tmed2, Tmed3, Tmed5, Tmed8, Tmem100, Tmem101, Tmem106a, Tmem106b, Tmem106c,
Tmem107, Tmem108, Tmem109, Tmem11, Tmem115, Tmem116, Tmem117, Tmem120b, Tmem121, Tmem121b, Tmem123, Tmem126a, Tmem126b, Tmem127, Tmem128, Tmem129, Tmem131, Tmem131l, Tmem132a, Tmem135, Tmem138, Tmem140, Tmem143, Tmem144, Tmem147,
Tmem14c, Tmem150a, Tmem151a, Tmem151b, Tmem154, Tmem160, Tmem161a, Tmem161b, Tmem163, Tmem165, Tmem167b, Tmem168, Tmem170, Tmem175, Tmem176a, Tmem176b, Tmem177, Tmem178b, Tmem179b, Tmem183a, Tmem184b, Tmem184c, Tmem185a, Tmem19, Tmem191,
Tmem192, Tmem198, Tmem200a, Tmem200b, Tmem201, Tmem203, Tmem205, Tmem208, Tmem209, Tmem214, Tmem216, Tmem217, Tmem218, Tmem219, Tmem220, Tmem223, Tmem229b, Tmem230, Tmem231, Tmem234, Tmem237, Tmem238l, Tmem240, Tmem243, Tmem248,
Tmem258, Tmem259, Tmem268, Tmem270, Tmem275, Tmem33, Tmem35b, Tmem38b, Tmem39a, Tmem39b, Tmem40, Tmem41b, Tmem42, Tmem43, Tmem44, Tmem45a, Tmem50a, Tmem50b, Tmem52b, Tmem60, Tmem63a, Tmem67, Tmem68, Tmem69, Tmem70,
Tmem74, Tmem79, Tmem80, Tmem82, Tmem86a, Tmem87a, Tmem87b, Tmem9, Tmem94, Tmem98, Tmem9b, Tmigd3, Tmod1, Tmod3, Tmod4, Tmpo, Tmppe, Tmprss5, Tmsb10, Tmt1a, Tmt1a2, Tmt1a3, Tmtc2, Tmtc3, Tmtc4,
Tmub1, Tmub2, Tmx2, Tmx3, Tmx4, Tnc, Tnfaip2, Tnfaip3, Tnfaip6, Tnfaip8, Tnfaip8l1, Tnfaip8l2, Tnfrsf10b, Tnfrsf11a, Tnfrsf11b, Tnfrsf12a, Tnfrsf13c, Tnfrsf14, Tnfrsf1a, Tnfrsf1b, Tnfrsf21, Tnfrsf22, Tnfrsf23, Tnfrsf26, Tnfrsf9,
Tnfsf18, Tnfsf4, Tnfsf8, Tnik, Tnip1, Tnip2, Tnk2, Tnks2, Tnni1, Tnni2, Tnni3, Tnnt1, Tnnt2, Tnnt3, Tnpo1, Tnpo2, Tnpo3, Tnrc18, Tnrc6a, Tnrc6c, Tns1, Tns3, Tob2, Toe1, Togaram2,
Tollip, Tom1, Tom1l1, Tom1l2, Tomm20, Tomm22, Tomm34, Tomm40, Tomm40l, Tomm5, Tomm6, Tomt, Top1, Top1mt, Top3a, Top3b, Topbp1, Topors, Tor1a, Tor1aip1, Tor1aip2, Tor1b, Tor2a, Tor3a, Tor4a,
Tox4, Tp63, Tpbg, Tpcn1, Tpcn2, Tpd52l2, Tpgs1, Tph1, Tpi1, Tpk1, Tpm1, Tpm2, Tpm3, Tpmt, Tpp2, Tppp3, Tpra1, Tpsg1, Tpst1, Tpst2, Tpt1, Tpx2, Tra2a, Trabd2b, Tradd,
Traf1, Traf3, Traf3ip2, Traf3ip3, Traf4, Traf5, Traf6, Traf7, Trafd1, Traip, Traj32, Traj33, Traj34, Traj35, Trak2, Tram1, Trap1, Trappc1, Trappc10, Trappc11, Trappc12, Trappc13, Trappc14, Trappc2b, Trappc2l,
Trappc3, Trappc5, Trappc6b, Trappc8, Trarg1, Trav12-2, Trav12-3, Trav13-2, Trav3-3, Trav3-4, Trbv12-1, Trbv12-2, Trbv31, Trbv5, Trdj1, Treml1, Trex1, Trgv7, Trhde, Triap1, Trib1, Trib2, Trib3, Tril, Trim12c,
Trim13, Trim2, Trim23, Trim25, Trim26, Trim27, Trim28, Trim3, Trim32, Trim35, Trim36, Trim37, Trim39, Trim41, Trim46, Trim47, Trim55, Trim62, Trim63, Trim65, Trim66, Trim67, Trim68, Trim69, Trim7,
Trim72, Trio, Triobp, Trip10, Trip12, Trip4, Trir, Trit1, Trmt1, Trmt10a, Trmt10b, Trmt10c, Trmt11, Trmt112, Trmt13, Trmt1l, Trmt2a, Trmt2b, Trmt6, Trmt61a, Trmu, Trnau1ap, Trnp1, Trnt1, Troap,
Trp53, Trp53bp1, Trp53i11, Trp53inp1, Trp53inp2, Trp53rka, Trp53rkb, Trpa1, Trpc4, Trpc4ap, Trpm5, Trpm7, Trpm8, Trpt1, Trpv1, Trpv2, Trpv4, Trrap, Trub1, Trub2, Tsc1, Tsc2, Tsc22d1, Tsc22d2, Tsc22d3,
Tsc22d4, Tsen15, Tsen2, Tsfm, Tsga10, Tshr, Tsku, Tsn, Tsnax, Tspan12, Tspan15, Tspan17, Tspan18, Tspan2, Tspan3, Tspan31, Tspan33, Tspan4, Tspan6, Tspan9, Tspo, Tspyl1, Tspyl2, Tspyl4, Tspyl5,
Tsr1, Tsr2, Tssk6, Tst, Tstd2, Tstd3, Ttbk2, Ttc1, Ttc13, Ttc14, Ttc16, Ttc17, Ttc19, Ttc21a, Ttc21b, Ttc23, Ttc24, Ttc27, Ttc32, Ttc39a, Ttc39b, Ttc39c, Ttc39d, Ttc4, Ttc5,
Ttc7, Ttc8, Ttc9, Ttc9c, Ttf1, Ttf2, Tti1, Tti2, Ttk, Ttll1, Ttll11, Ttll13, Ttll4, Ttll5, Ttll6, Ttll7, Ttyh1, Ttyh2, Tuba1a, Tuba1b, Tuba4a, Tubb2a, Tubb2b, Tubb4b, Tubb5,
Tubb6, Tube1, Tubg1, Tubgcp2, Tubgcp5, Tubgcp6, Tufm, Tulp4, Tusc2, Tut4, Tut7, Tvp23b, Twf1, Twist1, Twnk, Twsg1, Txlna, Txlnb, Txlng, Txn1, Txn2, Txndc12, Txndc15, Txndc16, Txndc2,
Txndc5, Txndc9, Txnip, Txnl1, Txnrd1, Txnrd2, Tyk2, Tyms, Tyro3, Tyrobp, Tyrp1, Tyw1, Tyw3, U2af1, U2af1l4, U2surp, Uaca, Uap1l1, Uba1, Uba2, Uba3, Uba5, Uba52, Uba6, Uba7,
Ubac1, Ubac2, Ubald1, Ubald2, Ubap1, Ubap2l, Ubash3b, Ubb, Ubc, Ube2b, Ube2c, Ube2d1, Ube2d3, Ube2e1, Ube2e2, Ube2f, Ube2g1, Ube2g2, Ube2h, Ube2j1, Ube2j2, Ube2k, Ube2l3, Ube2l6, Ube2n,
Ube2q1, Ube2ql1, Ube2s, Ube2v1, Ube2v2, Ube2w, Ube2z, Ube3a, Ube3b, Ube3c, Ube4a, Ube4b, Ubiad1, Ubl4a, Ubl5, Ubl7, Ublcp1, Ubn1, Ubn2, Ubox5, Ubp1, Ubqln2, Ubqln4, Ubr1, Ubr3,
Ubr4, Ubr5, Ubtd1, Ubxn1, Ubxn11, Ubxn2b, Ubxn6, Ubxn7, Ubxn8, Uchl5, Uck2, Ucp2, Uevld, Ufd1, Ufl1, Ufm1, Ufsp2, Ugcg, Ugdh, Uggt1, Uggt2, Ugp2, Ugt1a6a, Ugt2b34, Uhrf1,
Uhrf2, Uimc1, Ulbp1, Ulk1, Ulk2, Ulk3, Ulk4, Umad1, Unc119, Unc13a, Unc13b, Unc13c, Unc45a, Unc50, Unc5b, Unc5c, Unc79, Unc80, Unc93a2, Unc93b1, Uncx, Ung, Unk, Unkl, Uox,
Upb1, Upf1, Upf2, Upf3a, Upf3b, Upk1a, Upk3bl, Upp1, Upp2, Uqcc1, Uqcc2, Uqcc3, Uqcc4, Uqcc6, Uqcr10, Uqcr11, Uqcrc1, Uqcrfs1, Uqcrh, Uqcrq, Urb1, Urb2, Urgcp, Urm1, Urod,
Uros, Usb1, Use1, Usf1, Usf2, Usf3, Ush1g, Ushbp1, Uso1, Usp12, Usp13, Usp16, Usp19, Usp2, Usp20, Usp21, Usp22, Usp27x, Usp3, Usp30, Usp31, Usp32, Usp33, Usp34, Usp35,
Usp36, Usp37, Usp39, Usp40, Usp42, Usp45, Usp46, Usp47, Usp48, Usp49, Usp5, Usp50, Usp53, Usp6nl, Usp8, Utp11, Utp14a, Utp14b, Utp18, Utp23, Utp25, Utp3, Utp6, Uvrag, Uxs1,
Vac14, Vamp1, Vamp3, Vamp5, Vamp8, Vangl1, Vangl2, Vapa, Vapb, Vars2, Vasn, Vat1, Vav3, Vax2, Vcan, Vcf2, Vcp, Vcpip1, Vcpkmt, Vdac1, Vdac2, Vdr, Vegfa, Vegfc, Vegfd,
Veph1, Vezf1, Vezt, Vgf, Vgll2, Vgll3, Vgll4, Vhl, Vinac1, Vip, Vipas39, Virma, Vkorc1, Vkorc1l1, Vldlr, Vma21, Vma22, Vmac, Vmn1r45, Vmp1, Vnn3, Vopp1, Vpreb1a, Vps11, Vps13a,
Vps13b, Vps13c, Vps13d, Vps16, Vps18, Vps25, Vps26a, Vps26b, Vps26c, Vps28, Vps29, Vps33a, Vps33b, Vps35l, Vps36, Vps37a, Vps37b, Vps37c, Vps37d, Vps39, Vps45, Vps4b, Vps50, Vps52, Vps53,
Vps72, Vps8, Vps9d1, Vrk1, Vrk2, Vrk3, Vsig10, Vsir, Vsnl1, Vta1, Vti1b, Vtn, Vwa3a, Vwa5a, Vwa8, Vwc2l, Vwf, Wac, Wapl, Wars1, Wasf1, Wasf2, Washc1, Washc2, Washc3,
Washc5, Wasl, Wbp1, Wbp11, Wbp1l, Wbp2, Wbp4, Wdcp, Wdfy1, Wdfy2, Wdr1, Wdr11, Wdr12, Wdr13, Wdr18, Wdr19, Wdr24, Wdr25, Wdr26, Wdr31, Wdr33, Wdr35, Wdr37, Wdr4, Wdr41,
Wdr43, Wdr45, Wdr45b, Wdr47, Wdr5, Wdr59, Wdr62, Wdr7, Wdr70, Wdr73, Wdr74, Wdr75, Wdr76, Wdr77, Wdr81, Wdr83, Wdr83os, Wdr93, Wdr95, Wdtc1, Wfdc1, Wfdc10, Wfdc5, Wfikkn2, Wfs1,
Whr1, Whrn, Wif1, Wipf1, Wipf2, Wipi1, Wiz, Wnk1, Wnk2, Wnt11, Wnt5b, Wnt7a, Wnt9a, Wrap53, Wrnip1, Wsb1, Wsb2, Wscd2, Wtip, Wwc2, Wwox, Wwp1, Wwp2, Xab2, Xaf1,
Xbp1, Xdh, Xkr6, Xkr8, Xkrx, Xndc1, Xntrpc, Xpa, Xpc, Xpnpep1, Xpnpep2, Xpnpep3, Xpo1, Xpo6, Xpot, Xpr1, Xrcc1, Xrcc5, Xrn1, Xrra1, Xtbd1, Xxylt1, Xylt2, Yae1d1, Yaf2,
Yars1, Yars2, Ybx1, Ybx3, Ydjc, Yeats4, Yif1a, Yif1b, Yipf1, Yipf2, Yipf3, Yipf5, Yipf6, Yjefn3, Yju2, Ykt6, Ylpm1, Yme1l1, Ypel2, Ypel3, Ypel4, Ypel5, Yrdc, Ythdc1, Ythdf2,
Ythdf3, Ywhae, Ywhag, Ywhah, Ywhaq, Yy1, Zap70, Zbed3, Zbed4, Zbed6, Zbp1, Zbtb1, Zbtb10, Zbtb11, Zbtb12, Zbtb14, Zbtb18, Zbtb2, Zbtb20, Zbtb21, Zbtb22, Zbtb24, Zbtb25, Zbtb26, Zbtb3,
Zbtb33, Zbtb34, Zbtb38, Zbtb39, Zbtb4, Zbtb43, Zbtb45, Zbtb46, Zbtb47, Zbtb5, Zbtb6, Zbtb7b, Zbtb7c, Zc2hc1a, Zc2hc1c, Zc3h10, Zc3h11a, Zc3h12a, Zc3h12c, Zc3h12d, Zc3h13, Zc3h14, Zc3h15, Zc3h3, Zc3h4,
Zc3h6, Zc3h7a, Zc3hc1, Zc4h2, Zcchc10, Zcchc14, Zcchc17, Zcchc2, Zcchc4, Zcchc7, Zcchc9, Zcrb1, Zcwpw1, Zdhhc1, Zdhhc12, Zdhhc14, Zdhhc16, Zdhhc18, Zdhhc20, Zdhhc21, Zdhhc23, Zdhhc24, Zdhhc3, Zdhhc4, Zdhhc5,
Zdhhc8, Zdhhc9, Zeb2, Zer1, Zfand1, Zfand2a, Zfand2b, Zfand3, Zfc3h1, Zfhx2, Zfhx4, Zfp1, Zfp1003, Zfp1005, Zfp1006, Zfp101, Zfp106, Zfp109, Zfp11, Zfp110, Zfp111, Zfp112, Zfp119a, Zfp119b, Zfp12,
Zfp120, Zfp128, Zfp13, Zfp141, Zfp143, Zfp148, Zfp157, Zfp160, Zfp169, Zfp174, Zfp180, Zfp182, Zfp184, Zfp185, Zfp189, Zfp202, Zfp207, Zfp212, Zfp213, Zfp217, Zfp219, Zfp235, Zfp236, Zfp239, Zfp24,
Zfp248, Zfp251, Zfp260, Zfp263, Zfp266, Zfp275, Zfp276, Zfp280b, Zfp280c, Zfp280d, Zfp292, Zfp30, Zfp300, Zfp316, Zfp318, Zfp324, Zfp329, Zfp334, Zfp335, Zfp341, Zfp345, Zfp35, Zfp354a, Zfp354b, Zfp354c,
Zfp358, Zfp36, Zfp362, Zfp365, Zfp367, Zfp369, Zfp37, Zfp382, Zfp383, Zfp384, Zfp385b, Zfp386, Zfp39, Zfp395, Zfp398, Zfp40, Zfp407, Zfp408, Zfp41, Zfp414, Zfp418, Zfp420, Zfp428, Zfp429, Zfp444,
Zfp451, Zfp455, Zfp457, Zfp46, Zfp467, Zfp472, Zfp473, Zfp507, Zfp512, Zfp513, Zfp516, Zfp521, Zfp523, Zfp524, Zfp526, Zfp551, Zfp553, Zfp558, Zfp560, Zfp563, Zfp566, Zfp568, Zfp574, Zfp575, Zfp58,
Zfp580, Zfp593, Zfp595, Zfp598, Zfp599, Zfp605, Zfp607b, Zfp608, Zfp61, Zfp617, Zfp62, Zfp622, Zfp623, Zfp629, Zfp637, Zfp639, Zfp64, Zfp646, Zfp65, Zfp652, Zfp655, Zfp658, Zfp661, Zfp663, Zfp664,
Zfp667, Zfp668, Zfp672, Zfp687, Zfp688, Zfp691, Zfp692, Zfp696, Zfp697, Zfp7, Zfp704, Zfp706, Zfp708, Zfp709, Zfp710, Zfp715, Zfp729a, Zfp74, Zfp740, Zfp747, Zfp747l1, Zfp758, Zfp759, Zfp763, Zfp764,
Zfp764l1, Zfp768, Zfp770, Zfp771, Zfp772, Zfp773, Zfp777, Zfp786, Zfp790, Zfp791, Zfp799, Zfp800, Zfp808, Zfp81, Zfp819, Zfp820, Zfp830, Zfp84, Zfp850, Zfp866, Zfp867, Zfp868, Zfp87, Zfp874a, Zfp874b,
Zfp879, Zfp882, Zfp9, Zfp90, Zfp91, Zfp93, Zfp932, Zfp933, Zfp935, Zfp937, Zfp938, Zfp94, Zfp940, Zfp941, Zfp943, Zfp944, Zfp945, Zfp946, Zfp947, Zfp949, Zfp950, Zfp952, Zfp953, Zfp956, Zfp958,
Zfp963, Zfp970, Zfp971, Zfp974, Zfp975, Zfp976, Zfp994, Zfp995, Zfpl1, Zfpm1, Zfpm2, Zfr2, Zfyve26, Zfyve27, Zfyve9, Zgrf1, Zhx1, Zhx2, Zhx3, Zic3, Zic5, Zik1, Zim1, Zkscan1, Zkscan14,
Zkscan16, Zkscan17, Zkscan3, Zkscan4, Zkscan5, Zkscan8, Zmat1, Zmat2, Zmat5, Zmiz2, Zmpste24, Zmym3, Zmym4, Zmym6, Zmynd10, Zmynd12, Zmynd15, Zmynd8, Zng1, Znhit1, Znhit2, Znhit3, Znhit6, Znrd2, Znrf1,
Znrf2, Znrf3, Zp1, Zpbp2, Zpld1, Zpr1, Zranb1, Zranb2, Zranb3, Zrsr2-ps1, Zscan12, Zscan2, Zscan20, Zscan21, Zscan22, Zscan25, Zscan26, Zswim2, Zswim3, Zswim4, Zswim7, Zswim8, Zswim9, Zup1, Zw10,
Zwilch, Zwint, Zxdc, Zyg11b, Zyx, Zzef1, Zzz3
